# ZFY-AS1

Organism: Homo sapiens
Source: Enrichr library lncHUB lncRNA Co-Expression
Set type: genes whose expression correlates most with the named gene across public RNA-seq samples
Resource: https://amp.pharm.mssm.edu/lnchub/

Genes (100):
UGT1A9, MTARC2, SLC23A1, UGT2B7, DMGDH, ACADL, GSTA2, PCK1, GPX3, AGXT2, SLC37A4, DPYS, BORCS7, UGT2A3, UTY, PBLD, BPY2, RPS4Y1, GLYATL1, ESM1, AK4, MEI4, UGT1A1, TMT1A, CNDP2,
KHK, MIOX, UGT1A4, SLC3A1, PRKY, CYB5A, CCDC28A, CRYL1, ALDH4A1, ACADM, SLC5A12, ENPEP, CRYZ, TBL1Y, BKGD, TMSB4Y, RNLS, ACSM2A, TMEM37, WDR72, NLGN4Y, IMMP2L, UGT1A10, FBXL5, UGT1A6,
SLC17A1, PRODH2, ZFY, RNF128, KDM5D, ACY1, MSRA, KCNJ15, UGT1A8, UGT1A3, GLYAT, TLR3, BBOX1, CMBL, AIG1, CUBN, EHHADH, EIF1AY, KIAA1191, NAT8, SMPDL3A, EPHX2, PTER, SLC16A12, ACMSD,
UGT1A7, UGT1A5, USP9Y, BPY2B, SETD3, PEBP1, SLC7A9, ARHGAP24, GATM, AGMAT, SLC16A4, BHMT2, SLC25A42, BDH2, SLC6A13, GIPC2, FAM13A, ACSM2B, PEPD, BHMT, RBP5, BPY2C, DDX3Y, ABHD14A-ACY1, LYPLAL1
